Set: intestine dark WBPhenotype:0000294
Species: Caenorhabditis elegans
Database: WormEnrichr library Phenotypes WormBase 2018
Set type: genes associated with a phenotype

Genes (11):
egl-4, hlh-28, daf-8, daf-1, hsp-4, hlh-29, daf-14, daf-7, gpla-1, ire-1, daf-15
